Neurotrophic factor-mediated Trk receptor signaling
Rattus norvegicus, NCI-Nature Pathway Interaction Database, Enrichment Map gene sets

Note: members projected from human orthologs

Genes (56):
- Ehd4 (EH-domain containing 4)
- Rap1a (RAP1A, member of RAS oncogene family)
- Nras (NRAS proto-oncogene, GTPase)
- Arhgap32 (Rho GTPase activating protein 32)
- Rhog (ras homolog family member G)
- Shc1 (SHC adaptor protein 1)
- Hras (HRas proto-oncogene, GTPase)
- Rhoa (ras homolog family member A)
- Tiam1 (TIAM Rac1 associated GEF 1)
- Gab1 (GRB2-associated binding protein 1)
- Frs3 (fibroblast growth factor receptor substrate 3)
- Rit1 (Ras-like without CAAX 1)
- Stat3 (signal transducer and activator of transcription 3)
- Bdnf (brain-derived neurotrophic factor)
- Crkl (CRK like proto-oncogene, adaptor protein)
- Mapk1 (mitogen activated protein kinase 1)
- Ntrk2 (neurotrophic receptor tyrosine kinase 2)
- Nedd4l (NEDD4 like E3 ubiquitin protein ligase)
- Ngfr (nerve growth factor receptor)
- Mapk3 (mitogen activated protein kinase 3)
- Rgs19 (regulator of G-protein signaling 19)
- Crk (CRK proto-oncogene, adaptor protein)
- Gipc1 (GIPC PDZ domain containing family, member 1)
- Mcf2l (MCF.2 cell line derived transforming sequence-like)
- Plcg1 (phospholipase C, gamma 1)
- Dnaja3 (DnaJ heat shock protein family (Hsp40) member A3)
- Abl1 (ABL proto-oncogene 1, non-receptor tyrosine kinase)
- Prkcz (protein kinase C, zeta)
- Ccnd1 (cyclin D1)
- Dnm1 (dynamin 1)
- Shc2 (SHC adaptor protein 2)
- Ntf3 (neurotrophin 3)
- Sqstm1 (sequestosome 1)
- Rit2 (Ras-like without CAAX 2)
- Sos1 (SOS Ras/Rac guanine nucleotide exchange factor 1)
- Kras (KRAS proto-oncogene, GTPase)
- Ngf (nerve growth factor)
- Prkci (protein kinase C, iota)
- Ntrk3 (neurotrophic receptor tyrosine kinase 3)
- Faim (Fas apoptotic inhibitory molecule)
- Frs2 (fibroblast growth factor receptor substrate 2)
- Map2k1 (mitogen activated protein kinase kinase 1)
- Maged1 (MAGE family member D1)
- Shc3 (SHC adaptor protein 3)
- Pik3r1 (phosphoinositide-3-kinase regulatory subunit 1)
- Elmo1 (engulfment and cell motility 1)
- Grb2 (growth factor receptor bound protein 2)
- Rap1b (RAP1B, member of RAS oncogene family)
- Ntrk1 (neurotrophic receptor tyrosine kinase 1)
- Rac1 (Rac family small GTPase 1)
- Matk (megakaryocyte-associated tyrosine kinase)
- Ntf4 (neurotrophin 4)
- Rasa1 (RAS p21 protein activator 1)
- Ptpn11 (protein tyrosine phosphatase, non-receptor type 11)
- Dynlt1 (dynein light chain Tctex-type 1)
- Gab2 (GRB2-associated binding protein 2)
